Organism: Bos taurus
Source: Gene Ontology annotations
Aspect: molecular function
Evidence codes: IEA electronic annotation; ISS sequence or structural similarity

Genes annotated directly (1):
- TGM2 (transglutaminase 2): enables, ISS; IEA

GO term: peptide noradrenalinyltransferase activity
Catalysis of the reaction: (R)-noradrenaline + L-glutaminyl-[protein] = 5-(R)-noradrenalinyl-L-glutamyl-[protein] + NH4+.
Identifier: GO:0120298
Parent terms: is a acyltransferase activity, transferring groups other than amino-acyl groups
